# Proptosis

Organism: Homo sapiens
Source: Human Phenotype Ontology gene annotations

An eye that is protruding anterior to the plane of the face to a greater extent than is typical.

Genes with this phenotype in their diseases (286):
- GATA6: tetralogy of fallot (OMIM:187500); Tetralogy of Fallot (ORPHA:3303, frequent)
- FAM20C: Osteosclerotic bone dysplasia (ORPHA:1832, frequent); lethal osteosclerotic bone dysplasia (OMIM:259775)
- CD4: Whipple disease (ORPHA:3452, occasional)
- SMARCB1: Meningioma (ORPHA:2495, very rare)
- DDR2: spondyloepimetaphyseal dysplasia-short limb-abnormal calcification syndrome (OMIM:271665)
- SLX4 (SLX4 structure-specific endonuclease subunit): Fanconi anemia (ORPHA:84, occasional)
- NIPBL: Cornelia de Lange syndrome 1 (OMIM:122470)
- NXN: robinow syndrome, autosomal recessive 2 (OMIM:618529, 3/3); Autosomal recessive Robinow syndrome (ORPHA:1507, frequent)
- TWIST1: Non-syndromic bicoronal craniosynostosis (ORPHA:35099, frequent)
- SMS (spermine synthase): X-linked intellectual disability, Snyder type (ORPHA:3063, very rare)
- SHH (sonic hedgehog signaling molecule): holoprosencephaly 3 (OMIM:142945)
- FIG4: Yunis-Varon syndrome (ORPHA:3472, frequent); Yunis-Varon syndrome (OMIM:216340, 17/21)
- COL1A1: Caffey disease (ORPHA:1310, occasional)
- SMAD3: aneurysm-osteoarthritis syndrome (OMIM:613795, 2/29)
- SH3PXD2B: Frank-Ter Haar syndrome (OMIM:249420, 17/17)
- AFF4: cognitive impairment - coarse facies - heart defects - obesity - pulmonary involvement - short stature - skeletal dysplasia syndrome (OMIM:616368, 1/3); Cognitive impairment-coarse facies-heart defects-obesity-pulmonary involvement-short stature-skeletal dysplasia syndrome (ORPHA:444077, occasional)
- TBCK: hypotonia, infantile, with psychomotor retardation and characteristic facies 3 (OMIM:616900, 3/3)
- SH3BP2: cherubism (OMIM:118400); Cherubism (ORPHA:184, occasional)
- COL3A1: Vascular Ehlers-Danlos syndrome (ORPHA:286, frequent)
- COL11A1: fibrochondrogenesis 1 (OMIM:228520); Fibrochondrogenesis (ORPHA:2021, very frequent); Autosomal dominant myopia-midfacial retrusion-sensorineural hearing loss-rhizomelic dysplasia syndrome (ORPHA:440354, frequent); 1 more
- FLNB: Atelosteogenesis type I (ORPHA:1190, occasional); atelosteogenesis type I (OMIM:108720)
- PRTN3: Granulomatosis with polyangiitis (ORPHA:900, occasional)
- BRCA2: Fanconi anemia (ORPHA:84, occasional)
- RECQL4: Baller-Gerold syndrome (ORPHA:1225, very frequent)
- HACE1: Neuroblastoma (ORPHA:635, occasional)
- SOST: sclerosteosis 1 (OMIM:269500, 1/1)
- PHGDH: Neu-Laxova syndrome 1 (OMIM:256520, 1/3)
- ZIC2: holoprosencephaly 5 (OMIM:609637, 1/1)
- EXTL3: Skeletal dysplasia-T-cell immunodeficiency-developmental delay syndrome (ORPHA:508533, occasional)
- PTH1R: Blomstrand lethal chondrodysplasia (ORPHA:50945, very frequent); Metaphyseal chondrodysplasia, Jansen type (ORPHA:33067, occasional); metaphyseal chondrodysplasia, Jansen type (OMIM:156400)
- KRAS: cardiofaciocutaneous syndrome 1 (OMIM:115150, 2/2); Oculoectodermal syndrome (ORPHA:3339, frequent); oculoectodermal syndrome (OMIM:600268); 1 more
- EBF3: Distal deletion 10q syndrome (ORPHA:96148, very rare)
- MTHFR: Isolated exencephaly (ORPHA:563612, frequent)
- WNT5A: Autosomal dominant Robinow syndrome (ORPHA:3107, frequent); autosomal dominant Robinow syndrome 1 (OMIM:180700, 3/6)
- FLNA: Melnick-Needles syndrome (ORPHA:2484, very frequent); Melnick-Needles syndrome (OMIM:309350, 2/2)
- SCN8A: Myoclonic epilepsy of infancy (ORPHA:86909, occasional)
- FANCC: Fanconi anemia (ORPHA:84, occasional)
- CTBP1: Wolf-Hirschhorn syndrome (ORPHA:280, occasional); Wolf-Hirschhorn syndrome (OMIM:194190, frequent)
- SMO: Meningioma (ORPHA:2495, very rare)
- WDR26: Skraban-Deardorff syndrome (OMIM:617616, 3/15)
- PDGFB: Meningioma (ORPHA:2495, very rare)
- DHRS3: craniosynostosis-scoliosis syndrome (OMIM:621499, 4/9)
- VAC14: Yunis-Varon syndrome (ORPHA:3472, frequent)
- CDK5RAP2: microcephaly 3, primary, autosomal recessive (OMIM:604804, 1/1)
- KCNJ6: Keppen-Lubinsky syndrome (ORPHA:435628, frequent); Keppen-Lubinsky syndrome (OMIM:614098, 2/3)
- GATA5: Tetralogy of Fallot (ORPHA:3303, frequent)
- PALB2: Fanconi anemia (ORPHA:84, occasional)
- DHCR7: Smith-Lemli-Opitz syndrome (ORPHA:818, occasional)
- KDR: Tetralogy of Fallot (ORPHA:3303, frequent)
- CRTAP (cartilage associated protein): Cole-Carpenter syndrome (ORPHA:2050, very frequent); osteogenesis imperfecta type 7 (OMIM:610682)
- PSAT1: Neu-Laxova syndrome 2 (OMIM:616038, 9/12)
- ALPK3: cardiomyopathy, familial hypertrophic 27 (OMIM:618052, 1/1)
- POLR3GL: short stature, oligodontia, dysmorphic facies, and motor delay (OMIM:619234, 1/3)
- FANCF: Fanconi anemia (ORPHA:84, occasional)
- TBX1: tetralogy of fallot (OMIM:187500); Tetralogy of Fallot (ORPHA:3303, frequent)
- LTBP1: cutis laxa, autosomal recessive, type 2E (OMIM:619451, 6/8)
- NEDD4L (NEDD4 like E3 ubiquitin protein ligase): periventricular nodular heterotopia 7 (OMIM:617201, 1/7)
- KCNQ1OT1: Beckwith-Wiedemann syndrome (OMIM:130650)
- SPTBN1: developmental delay, impaired speech, and behavioral abnormalities (OMIM:619475, 1/29)
- CRNKL1: progressive microcephaly with simplified gyral pattern and cerebellar hypoplasia (OMIM:621436, 1/1)
- IPO8: VISS syndrome (OMIM:619472, 7/12)
- BRIP1: Fanconi anemia (ORPHA:84, occasional)
- ABCA12: autosomal recessive congenital ichthyosis 4B (OMIM:242500)
- LRP4: Cenani-Lenz syndrome (ORPHA:3258, occasional)
- IFT81: short-rib thoracic dysplasia 19 with or without polydactyly (OMIM:617895)
- TAF1: intellectual developmental disorder, X-linked, syndromic 33 (OMIM:300966)
- NDE1: NDE1-related microhydranencephaly (OMIM:605013)
- FANCE: Fanconi anemia (ORPHA:84, occasional)
- TNFRSF11A: autosomal recessive osteopetrosis 7 (OMIM:612301, 1/8)
- TCTN3: Orofaciodigital syndrome type 4 (ORPHA:2753, frequent)
- FANCM: Fanconi anemia (ORPHA:84, occasional)
- AHDC1: AHDC1-related intellectual disability - obstructive sleep apnea - mild dysmorphism syndrome (OMIM:615829, 4/14)
- PARS2: developmental and epileptic encephalopathy, 75 (OMIM:618437)
- SPECC1L: SPECC1L-related hypertelorism syndrome (ORPHA:1519, occasional)
- SLC39A13: SLC39A13-related spondylodysplastic Ehlers-Danlos syndrome (ORPHA:157965, very frequent)
- OSTM1: autosomal recessive osteopetrosis 5 (OMIM:259720, 1/1)
- FLI1: Peripheral primitive neuroectodermal tumor (ORPHA:370348, very rare)
- RRAS: Noonan syndrome (ORPHA:648, very frequent)
- NRAS: Noonan syndrome (ORPHA:648, very frequent)
- PTPN22: Granulomatosis with polyangiitis (ORPHA:900, occasional)
- PPP2CA: Houge-Janssens syndrome 3 (OMIM:618354, 2/16)
- UBE2T: Fanconi anemia (ORPHA:84, occasional)
- POLR3A: Wiedemann-Rautenstrauch syndrome (OMIM:264090, 2/3)
- SKIC3: trichohepatoenteric syndrome 1 (OMIM:222470)
- PSMB8: proteasome-associated autoinflammatory syndrome 1 (OMIM:256040, 1/12)
- ELFN1: Dursun-Ozgul neurodevelopmental syndrome (OMIM:621344, 1/1)
- MYCN (MYCN proto-oncogene, bHLH transcription factor): Neuroblastoma (ORPHA:635, occasional)
- AP3B2: developmental and epileptic encephalopathy, 48 (OMIM:617276, 2/12)
- VANGL2: Isolated exencephaly (ORPHA:563612, frequent)
- NF1: 17q11 microdeletion syndrome (ORPHA:97685, occasional)
- LRP2: Donnai-Barrow syndrome (ORPHA:2143, frequent); Donnai-Barrow syndrome (OMIM:222448, 3/17)
- STAG2: Mullegama-Klein-Martinez syndrome (OMIM:301022)
- FANCA: Fanconi anemia (ORPHA:84, occasional)
- FGF9 (fibroblast growth factor 9): multiple synostoses syndrome 3 (OMIM:612961, very rare)
- APC: Cenani-Lenz syndrome (ORPHA:3258, occasional)
- NOTCH3: Lateral meningocele syndrome (ORPHA:2789, occasional)
- PEPD: prolidase deficiency (OMIM:170100, 4/4); Prolidase deficiency (ORPHA:742, occasional)
- TRAF7: Meningioma (ORPHA:2495, very rare)
- MRAS: Noonan syndrome (ORPHA:648, very frequent)
- CTLA4: Granulomatosis with polyangiitis (ORPHA:900, occasional)
- ADAMTSL2: Dermatosparaxis Ehlers-Danlos syndrome (ORPHA:1901, occasional)
- INPPL1: opsismodysplasia (OMIM:258480, 7/8)
- EFEMP2: cutis laxa, autosomal recessive, type 1B (OMIM:614437)
- JAG1: tetralogy of fallot (OMIM:187500); Tetralogy of Fallot (ORPHA:3303, frequent)
- FANCB: Fanconi anemia (ORPHA:84, occasional)
- SOS1: Noonan syndrome (ORPHA:648, very frequent)
- PRUNE1: neurodevelopmental disorder with microcephaly, hypotonia, and variable brain anomalies (OMIM:617481)
- PDGFRB: skeletal overgrowth-craniofacial dysmorphism-hyperelastic skin-white matter lesions syndrome (OMIM:616592, 2/2); acroosteolysis-keloid-like lesions-premature aging syndrome (OMIM:601812, 1/4)
- SMARCE1: Meningioma (ORPHA:2495, very rare)
- HERC1: macrocephaly, dysmorphic facies, and psychomotor retardation (OMIM:617011); Megalencephaly-severe kyphoscoliosis-overgrowth syndrome (ORPHA:457359, frequent)
- IL11RA: craniosynostosis and dental anomalies (OMIM:614188, 1/2)
- B3GAT3: Larsen-like syndrome, B3GAT3 type (OMIM:245600, 7/9)
- P4HB: Cole-Carpenter syndrome (ORPHA:2050, very frequent); Cole-Carpenter syndrome 1 (OMIM:112240, 2/2)
- AKT1: Meningioma (ORPHA:2495, very rare); Proteus syndrome (ORPHA:744, occasional)
- FGFR3: Muenke syndrome (ORPHA:53271, frequent); Thanatophoric dysplasia type 2 (ORPHA:93274, frequent); Crouzon syndrome-acanthosis nigricans syndrome (ORPHA:93262, frequent); 4 more
- FGFR1: Pfeiffer syndrome type 1 (ORPHA:93258, frequent); osteoglophonic dysplasia (OMIM:166250, 1/5); Jackson-Weiss syndrome (OMIM:123150, 1/6)
- NBAS: short stature-optic atrophy-Pelger-Huët anomaly syndrome (OMIM:614800, 31/34)
- B3GALT6: spondyloepimetaphyseal dysplasia with joint laxity, type 1, with or without fractures (OMIM:271640, 3/5); B3GALT6-related spondylodysplastic Ehlers-Danlos syndrome (ORPHA:536467, frequent); Ehlers-Danlos syndrome, spondylodysplastic type, 2 (OMIM:615349, 14/14)
- FGFRL1: Wolf-Hirschhorn syndrome (OMIM:194190, frequent)
- TBC1D24 (TBC1 domain family member 24): Myoclonic epilepsy of infancy (ORPHA:86909, occasional)
- B4GALT7: Ehlers-Danlos syndrome, spondylodysplastic type, 1 (OMIM:130070, 28/30)
- SOS2: Noonan syndrome (ORPHA:648, very frequent)
- TMEM53 (transmembrane protein 53): craniotubular dysplasia, Ikegawa type (OMIM:619727, 1/5)
- HECTD4: neurodevelopmental disorder with seizures, spasticity, and complete or partial agenesis of the corpus callosum (OMIM:620250, 1/7)
- CTSK: Pycnodysostosis (ORPHA:763, frequent)
- GNPTAB: mucolipidosis type III, alpha/beta (OMIM:252600, 1/1); Mucolipidosis type III alpha/beta (ORPHA:423461, very rare)
- ASPM: microcephaly 5, primary, autosomal recessive (OMIM:608716)
- COL11A2: Fibrochondrogenesis (ORPHA:2021, very frequent); otospondylomegaepiphyseal dysplasia, autosomal recessive (OMIM:215150, 3/3); Autosomal recessive otospondylomegaepiphyseal dysplasia (ORPHA:1427, occasional)
- AUTS2: Autism spectrum disorder due to AUTS2 deficiency (ORPHA:352490, frequent); autism spectrum disorder due to AUTS2 deficiency (OMIM:615834, 7/23)
- FANCI: Fanconi anemia (ORPHA:84, occasional)
- ALK: Neuroblastoma (ORPHA:635, occasional)
- TERT: Meningioma (ORPHA:2495, very rare)
- FGFR2: Apert syndrome (ORPHA:87, very frequent); Pfeiffer syndrome type 3 (ORPHA:93260, very frequent); Pfeiffer syndrome type 1 (ORPHA:93258, frequent); 9 more
- SNRPN: Prader-Willi syndrome due to translocation (ORPHA:177907, occasional)
- HLA-DPA1: Granulomatosis with polyangiitis (ORPHA:900, occasional)
- NLRP3: CINCA syndrome (OMIM:607115); CINCA syndrome (ORPHA:1451, frequent)
- MAP2K1: cardiofaciocutaneous syndrome 1 (OMIM:115150, 2/2)
- RAD51C: Fanconi anemia (ORPHA:84, occasional)
- ZMPSTE24: Mandibuloacral dysplasia with type B lipodystrophy (ORPHA:90154, frequent); mandibuloacral dysplasia with type B lipodystrophy (OMIM:608612)
- FZD2: Autosomal dominant Robinow syndrome (ORPHA:3107, frequent)
- SEC24D: Cole-Carpenter syndrome (ORPHA:2050, very frequent); Cole-Carpenter syndrome 2 (OMIM:616294, 6/7)
- NSD2: Wolf-Hirschhorn syndrome (ORPHA:280, occasional); Wolf-Hirschhorn syndrome (OMIM:194190, frequent)
- PHOX2B (paired like homeobox 2B): Neuroblastoma (ORPHA:635, occasional)
- MYOD1: myopathy, congenital, with diaphragmatic defects, respiratory insufficiency, and dysmorphic facies (OMIM:618975, 1/1)
- RTTN: Microcephalic cortical malformations-short stature due to RTTN deficiency (ORPHA:468631, occasional)
- CRIPT: Rothmund-Thomson syndrome type 3 (OMIM:615789, 2/2)
- KCNQ1: Beckwith-Wiedemann syndrome (OMIM:130650)
- CKAP2L: Filippi syndrome (OMIM:272440)
- SOX9: Campomelic dysplasia (ORPHA:140, frequent)
- ESCO2: Roberts syndrome (ORPHA:3103, frequent); Roberts-SC phocomelia syndrome (OMIM:268300, 5/8)
- FN1: Spondylometaphyseal dysplasia, 'corner fracture' type (ORPHA:93315, occasional)
- PLK4: microcephaly and chorioretinopathy 2 (OMIM:616171, occasional)
- WASF1: neurodevelopmental disorder with absent language and variable seizures (OMIM:618707, 1/5)
- TGFB1: Camurati-Engelmann disease (OMIM:131300, 2/4); Camurati-Engelmann disease (ORPHA:1328, occasional)
- COG4: microcephalic osteodysplastic dysplasia, Saul-Wilson type (OMIM:618150, 13/14); Microcephalic osteodysplastic dysplasia, Saul-Wilson type (ORPHA:85172, very frequent)
- CITED2: Tetralogy of Fallot (ORPHA:3303, frequent)
- PLCB3: spondylometaphyseal dysplasia with corneal dystrophy (OMIM:618961, 2/2)
- RIT1: Noonan syndrome (ORPHA:648, very frequent)
- XRCC2: Fanconi anemia (ORPHA:84, occasional)
- PIK3CA: Meningioma (ORPHA:2495, very rare)
- ERCC4: Fanconi anemia (ORPHA:84, occasional)
- GDF1: Tetralogy of Fallot (ORPHA:3303, frequent)
- FANCG: Fanconi anemia (ORPHA:84, occasional)
- DPYSL5: Ritscher-Schinzel syndrome 4 (OMIM:619435, 1/6)
- GJA5: Tetralogy of Fallot (ORPHA:3303, frequent)
- EP300: Rubinstein-Taybi syndrome due to CREBBP mutations (OMIM:180849)
- ATXN3: Machado-Joseph disease (OMIM:109150); Machado-Joseph disease type 1 (ORPHA:276238, frequent); Machado-Joseph disease type 3 (ORPHA:276244, frequent); 1 more
- ZIC1: Non-syndromic bicoronal craniosynostosis (ORPHA:35099, frequent)
- FANCD2: Fanconi anemia (ORPHA:84, occasional)
- KAT6A: autosomal dominant intellectual disability-craniofacial anomalies-cardiac defects syndrome (OMIM:616268, 2/5)
- AMOTL1 (angiomotin like 1): craniofaciocardiohepatic syndrome (OMIM:621192, 3/3)
- GATA4: tetralogy of fallot (OMIM:187500); Tetralogy of Fallot (ORPHA:3303, frequent)
- BRCA1: Fanconi anemia (ORPHA:84, occasional)
- CYP27A1: Cerebrotendinous xanthomatosis (ORPHA:909, occasional)
- WHCR: Wolf-Hirschhorn syndrome (OMIM:194190, frequent)
- TGFB3: Rienhoff syndrome (OMIM:615582, 1/1)
- SPRED2: Noonan syndrome (ORPHA:648, very frequent)
- WSB2: Luo-Agrawal neurodevelopmental syndrome (OMIM:621552, 1/4)
- NKX2-5: tetralogy of fallot (OMIM:187500); Tetralogy of Fallot (ORPHA:3303, frequent)
- FBXO11: intellectual developmental disorder with dysmorphic facies and behavioral abnormalities (OMIM:618089, 1/20)
- LIN28B: Neuroblastoma (ORPHA:635, occasional)
- MAFB: Multicentric carpo-tarsal osteolysis with or without nephropathy (ORPHA:2774, very frequent); multicentric carpo-tarsal osteolysis with or without nephropathy (OMIM:166300, 2/9)
- FAAP100: Fanconi anemia (ORPHA:84, occasional)
- TGFBR2: Loeys-Dietz syndrome 2 (OMIM:610168, 8/11)
- BRAF: cardiofaciocutaneous syndrome 1 (OMIM:115150, 2/2); Noonan syndrome (ORPHA:648, very frequent)
- RRAS2: Noonan syndrome (ORPHA:648, very frequent)
- ITCH: syndromic multisystem autoimmune disease due to ITCH deficiency (OMIM:613385, 11/11); Syndromic multisystem autoimmune disease due to Itch deficiency (ORPHA:228426, frequent)
- MAN2B1: Alpha-mannosidosis, infantile form (ORPHA:309282, occasional)
- DVL1: autosomal dominant Robinow syndrome 2 (OMIM:616331, 7/11); Autosomal dominant Robinow syndrome (ORPHA:3107, frequent); autosomal dominant Robinow syndrome 1 (OMIM:180700, 3/6)
- PTPN11: Noonan syndrome (ORPHA:648, very frequent)
- ZNF699: DEGCAGS syndrome (OMIM:619488, 1/13)
- PCLO: pontocerebellar hypoplasia type 3 (OMIM:608027)
- FOCAD: liver disease, severe congenital (OMIM:619991, 1/14)
- PKDCC: rhizomelic limb shortening with dysmorphic features (OMIM:618821, 1/2)
- PIGG: Wolf-Hirschhorn syndrome (ORPHA:280, occasional)
- RAD51: Fanconi anemia (ORPHA:84, occasional)
- P3H1: osteogenesis imperfecta type 8 (OMIM:610915, 1/4)
- GeneID:105259599: Beckwith-Wiedemann syndrome (OMIM:130650)
- HSPG2: Dyssegmental dysplasia, Silverman-Handmaker type (ORPHA:1865, occasional)
- BPNT2: chondrodysplasia with joint dislocations, gPAPP type (OMIM:614078, 1/4)
- SCN4A: congenital myopathy 22A, classic (OMIM:620351, 1/5); congenital myopathy 22B (OMIM:620369, 1/10)
- ROR2 (ROR family WNT receptor 2): Autosomal recessive Robinow syndrome (ORPHA:1507, frequent); autosomal recessive Robinow syndrome (OMIM:268310, 14/22)
- CPLX1: Wolf-Hirschhorn syndrome (ORPHA:280, occasional); Wolf-Hirschhorn syndrome (OMIM:194190, frequent); Myoclonic epilepsy of infancy (ORPHA:86909, occasional)
- LMO1: Neuroblastoma (ORPHA:635, occasional)
- HLA-DPB1: Granulomatosis with polyangiitis (ORPHA:900, occasional)
- FBN1: progeroid and marfanoid aspect-lipodystrophy syndrome (OMIM:616914, 2/2); Shprintzen-Goldberg syndrome (ORPHA:2462, very frequent)
- INSR: Donohue syndrome (OMIM:246200, 3/3)
- ERF: craniosynostosis 4 (OMIM:600775, 7/28); Chitayat syndrome (OMIM:617180, 2/6)
- POR: Antley-Bixler syndrome with genital anomalies and disordered steroidogenesis (OMIM:201750); Antley-Bixler syndrome without genital anomalies or disordered steroidogenesis (OMIM:207410)
- RAC3: neurodevelopmental disorder with structural brain anomalies and dysmorphic facies (OMIM:618577, 1/1)
- NFIX: Marshall-Smith syndrome (OMIM:602535, 30/30); Marshall-Smith syndrome (ORPHA:561, very frequent)
- YWHAZ: Popov-Chang syndrome (OMIM:618428, 1/1)
- CBL: Noonan syndrome (ORPHA:648, very frequent)
- TSHR: Familial gestational hyperthyroidism (ORPHA:99819, occasional)
- CDON: holoprosencephaly 11 (OMIM:614226)
- PPIB: osteogenesis imperfecta type 9 (OMIM:259440, 2/2)
- SIX3: holoprosencephaly 2 (OMIM:157170, 2/4)
- BAP1: Meningioma (ORPHA:2495, very rare)
- FOXC1: Axenfeld-Rieger syndrome type 3 (OMIM:602482)
- THRB: thyroid hormone resistance, generalized, autosomal recessive (OMIM:274300)
- BGN: Meester-Loeys syndrome (OMIM:300989, 5/8)
- LETM1: Wolf-Hirschhorn syndrome (ORPHA:280, occasional); Wolf-Hirschhorn syndrome (OMIM:194190, frequent)
- ELMO2: primary intraosseous venous malformation (OMIM:606893, 7/8)
- NAA60: basal ganglia calcification, idiopathic, 9, autosomal recessive (OMIM:620786, 1/10)
- XYLT1: Desbuquois dysplasia 2 (OMIM:615777, 7/7); XYLT1-CDG (ORPHA:370930, occasional); Desbuquois syndrome (ORPHA:1425, very frequent)
- WDR4: microcephaly, growth deficiency, seizures, and brain malformations (OMIM:618346, 2/2)
- RNU12: Craniosynostosis-anal anomalies-porokeratosis syndrome (ORPHA:85199, frequent)
- BANF1: Nestor-Guillermo progeria syndrome (OMIM:614008, 3/4)
- CREBBP: Rubinstein-Taybi syndrome due to CREBBP mutations (OMIM:180849)
- SUFU: Meningioma (ORPHA:2495, very rare)
- MMP2: multicentric osteolysis, nodulosis, and arthropathy (OMIM:259600)
- LZTR1: Noonan syndrome (ORPHA:648, very frequent)
- CDKN1C: Beckwith-Wiedemann syndrome (OMIM:130650)
- TGDS: Catel-Manzke syndrome (OMIM:616145, 1/5)
- RSPRY1: Progressive spondyloepimetaphyseal dysplasia-short stature-short fourth metatarsals-intellectual disability syndrome (ORPHA:457395, very frequent)
- TGFBR1: Loeys-Dietz syndrome 1 (OMIM:609192, 6/15)
- MYD88: Waldenström macroglobulinemia (ORPHA:33226, occasional)
- IGF2: Beckwith-Wiedemann syndrome (OMIM:130650)
- ASXL1: Bohring-Opitz syndrome (ORPHA:97297, frequent); Bohring-Opitz syndrome (OMIM:605039, 7/7)
- ALPL: childhood hypophosphatasia (OMIM:241510)
- SLC39A14: hyperostosis cranialis interna (OMIM:144755, very rare)
- DYNC1I2: neurodevelopmental disorder with microcephaly and structural brain anomalies (OMIM:618492)
- NAA10: Ogden syndrome (ORPHA:276432, occasional); Ogden syndrome (OMIM:300855, 4/8)
- ZFPM2 (zinc finger protein, FOG family member 2): tetralogy of fallot (OMIM:187500); Tetralogy of Fallot (ORPHA:3303, frequent)
- NF2 (NF2, moesin-ezrin-radixin like (MERLIN) tumor suppressor): Meningioma (ORPHA:2495, very rare)
- SETBP1: Schinzel-Giedion syndrome (ORPHA:798, frequent)
- WBP4: NEURODEVELOPMENTAL DISORDER WITH HYPOTONIA, FEEDING DIFFICULTIES, FACIAL DYSMORPHISM, AND BRAIN ABNORMALITIES (OMIM:620852, 2/6)
- ALDH3A2 (aldehyde dehydrogenase 3 family member A2): Sjögren-Larsson syndrome (ORPHA:816, very rare)
- SLC29A3: H syndrome (OMIM:602782, 8/21); H syndrome (ORPHA:168569, occasional)
- MAD2L2: Fanconi anemia (ORPHA:84, occasional)
- CACNA1C (calcium voltage-gated channel subunit alpha1 C): neurodevelopmental disorder with hypotonia, language delay, and skeletal defects with or without seizures (OMIM:620029, 1/1)
- PIGB: developmental and epileptic encephalopathy, 80 (OMIM:618580, 1/9)
- CDC45: Meier-Gorlin syndrome 7 (OMIM:617063, 1/15)
- COL2A1: Stickler syndrome type 1 (ORPHA:90653, frequent); Kniest dysplasia (ORPHA:485, very frequent); Spondylometaphyseal dysplasia, 'corner fracture' type (ORPHA:93315, occasional); 1 more
- CDH11: Teebi hypertelorism syndrome 2 (OMIM:619736, 5/19); Branchioskeletogenital syndrome (ORPHA:1299, very frequent); Elsahy-Waters syndrome (OMIM:211380, 1/1)
- RFWD3: Fanconi anemia (ORPHA:84, occasional)
- SLC25A24: Fontaine progeroid syndrome (OMIM:612289)
- POLD1: mandibular hypoplasia-deafness-progeroid syndrome (OMIM:615381)
- RNU4ATAC: microcephalic osteodysplastic primordial dwarfism type I (OMIM:210710, 1/10); Microcephalic osteodysplastic primordial dwarfism types I and III (ORPHA:2636, very frequent)
- RASA2: Noonan syndrome (ORPHA:648, very frequent)
- DVL3: Autosomal dominant Robinow syndrome (ORPHA:3107, frequent); autosomal dominant Robinow syndrome 3 (OMIM:616894, 3/4)
- ERI1: spondyloepimetaphyseal dysplasia, Guo-Campeau type (OMIM:620663, 2/2)
- CHST3: Larsen-like syndrome, B3GAT3 type (OMIM:245600, 7/9)
- NKX2-6: Tetralogy of Fallot (ORPHA:3303, frequent)
- ADAMTS2: Dermatosparaxis Ehlers-Danlos syndrome (ORPHA:1901, occasional)
- CSGALNACT1: Desbuquois syndrome (ORPHA:1425, very frequent)
- LEMD2: Marbach-Rustad progeroid syndrome (OMIM:619322, 2/2)
- NELFA: Wolf-Hirschhorn syndrome (ORPHA:280, occasional)
- SKI: Shprintzen-Goldberg syndrome (ORPHA:2462, very frequent); Shprintzen-Goldberg syndrome (OMIM:182212, 29/37)
- CRELD1: Jeffries-Lakhani neurodevelopmental syndrome (OMIM:620771, 2/18)
- RAF1: Noonan syndrome (ORPHA:648, very frequent)
- MAP2K2: cardiofaciocutaneous syndrome 1 (OMIM:115150, 2/2)
- AXIN1 (axin 1): craniometadiaphyseal osteosclerosis with hip dysplasia (OMIM:620558, 1/1)
- CLP1: pontocerebellar hypoplasia type 10 (OMIM:615803); Pontocerebellar hypoplasia type 10 (ORPHA:411493, frequent)
- KDM5A: El Hayek-Chahrour neurodevelopmental disorder (OMIM:620820, 1/9)
- LMNA (lamin A/C): mandibuloacral dysplasia with type A lipodystrophy (OMIM:248370); restrictive dermopathy 2 (OMIM:619793, 2/2); Mandibuloacral dysplasia with type A lipodystrophy (ORPHA:90153, frequent)
- ALG9: ALG9-CDG (ORPHA:79328, occasional); Gillessen-Kaesbach-Nishimura syndrome (OMIM:263210, 8/9)
- FANCL (FA complementation group L): Fanconi anemia (ORPHA:84, occasional)
- TCF12: Non-syndromic bicoronal craniosynostosis (ORPHA:35099, frequent)
- CANT1: Desbuquois dysplasia 1 (OMIM:251450); Desbuquois syndrome (ORPHA:1425, very frequent)
- IRF4: Whipple disease (ORPHA:3452, occasional)
- MTX2 (metaxin 2): mandibuloacral dysplasia progeroid syndrome (OMIM:619127, 2/7)
- ASXL2: Shashi-Pena syndrome (OMIM:617190, 3/6)
- MUSK: fetal akinesia deformation sequence 1 (OMIM:208150)
- FLT4: Tetralogy of Fallot (ORPHA:3303, frequent)
- COG1: COG1-congenital disorder of glycosylation (OMIM:611209, 1/2)

Genes in whose patients this phenotype was looked for and not seen (3):
- LMNA : familial partial lipodystrophy, Dunnigan type (OMIM:151660, 0/3)
- ASXL3 (ASXL transcriptional regulator 3): Bainbridge-Ropers syndrome (OMIM:615485, 0/3)
- TSHR : familial hyperthyroidism due to mutations in TSH receptor (OMIM:609152, 0/1)

Further genes annotated to more specific terms (14):
HNRNPK, PLOD3, SERPINH1, MAF, SIN3A, MITF, SHPK, ADAMTS10, PLAGL1, HYMAI, ANTXR1, DBR1, POLA1, PTCH1

Identifier: HP:0000520
Synonyms: Anterior bulging of the globe; Anterior bulging of the globe of eye; Bulging eye; Exophthalmos; Eyeballs bulging out; Ocular proptosis
Parent terms: is a Abnormality of globe location
Child terms with annotated genes: Shallow orbits (36)
